Gene list: OLIG3
Species: Homo sapiens
Database: Harmonizome dataset JASPAR Predicted Human Transcription Factor Targets 2025
Description: oligodendrocyte transcription factor 3.  (NCBI Entrez Gene Database, 167826)
Link: https://ncbi.nlm.nih.gov/gene/167826
Set type: transcription factor
Association: target gene-transcription factor associations predicted using known transcription factor binding site motifs
Measurement: association by computational motif search

Genes (1143):
H4C15, AKR1C1, NT5C1B-RDH14, LUM, PNKD, TRIM40, H3C7, PRKG2, PYDC5, EFCAB13, UGT2A2, SLCO1B1, OR5M1, IAPP, OR5F1, UBAP1L, ADAMDEC1, RGS14, OMG, FBN2, CYP2C9, COBLL1, TSPAN19, LRRIQ1, WNT16,
OPN1MW3, ADH7, OR5AC2, BFSP2, SLC39A13-AS1, MRAS, KDM3A, RGS21, TTR, OR8H1, AKR1C3, DEFB134, KRT34, MEP1A, OR4D1, KRCC1, HTN1, LRRN3, CFAP299, UGT2B15, FABP4, FBF1, ARID1B, NRSN1, TOX4,
BPY2C, OR56B2, KRTAP22-2, VCX, KLK1, ENPP6, HBS1L, ICE1, VRK2, OR52B2, OR10D3, IFNA8, TMEM209, LILRB1, MAGEB18, PRKG1, STATH, CSTA, LRRC8D, ASB17, DDI2, PWWP3B, NXPE2, CAVIN4, HSFX3,
AGL, SPEF1, PTP4A1, OR1L6, OR4M2B, OR2T12, RPL10L, ISG20, RTL3, CXCL10, KLRF1, TRO, MUCL3, MAGEC3, STRIP1, TRPM1, ERICH2, TAS2R50, TAAR9, SLC17A6, CEP97, OR2G2, FMO4, IGBP1, ZNF577,
OR4F17, DLC1, RPL21, FOLR3, TAFA2, FGFRL1, SYT4, ZNF547, SCAPER, RGS18, CPE, MSR1, OR8G3, RNASE3, FAM13B, MYH15, CCDC112, ARF6, SLC25A46, SEC16B, CLDN18, LRRC19, RGS20, FSHB, FCF1,
AREL1, OR4F15, GTF2H2C, PLA2G5, KRTAP19-3, OR51A2, ADGRG4, OR11H1, OR11H12, GEN1, SIDT1, TLR7, HTN3, SPTLC3, POU1F1, LCE7A, TMEM236, GNE, TRHDE, OR6N2, SMIM20, TAS2R19, REP15, OR52L1, OLFML3,
VXN, SLITRK5, AMTN, DEFB104A, IL22RA2, SUMF2, FAM217A, OR51B2, SLC26A3, CDH26, CNTNAP2, ASAH2, OR2F1, TMPRSS11F, HSPA2, SLC2A11, FAR1, A4GNT, OR10J1, MRLN, PRPS1L1, MOGAT2, KRTAP3-2, CXXC1, CLEC1B,
IDH1, HTATIP2, ANKFN1, THSD1, STX19, ZSCAN16, ZBTB10, UBE2NL, SLC17A4, RAB14, TRMU, CNGA2, ZNF614, HIF1AN, TCEAL6, SLC30A10, B4GALT3, FOXR2, PMEL, HSD3B2, HSD17B13, OR4N4, P2RY14, SLC17A1, DEFB107A,
HHLA1, SLC16A9, TAAR1, SLC35A1, NFIB, KCNMB3, TRIQK, CHRNA6, NOMO3, NOMO1, GSDMB, RGPD5, IFNW1, EIF2S3B, RAD51D, FNDC8, ANKDD1B, FAM216B, C1QTNF7, BDH1, PDXP, ZKSCAN8, NUDT13, F13B, OR5P3,
SUPT20HL1, KRTAP19-2, GKAP1, ZFP2, NT5E, PCDHGB2, ASB15, SLC38A1, TFEC, SH3BGRL, HMGN5, DUSP28, GALNT8, GMNN, SAP30, LRRC74A, ANGEL1, PITRM1, OR4X1, OR4N2, TPD52L1, TSHB, OR2L2, CTNNA2, CTAGE8,
AREG, PLGLB2, S1PR1, SERTM2, UBN2, PRR23D2, OR1Q1, DYNAP, OPRM1, SMR3A, PDPK1, MBD3L5, MAPK7, MMRN1, GLRA2, C1QTNF9B, LYPLAL1, KPNA2, MIURF, SCG2, KIAA0408, CD300LD, CFHR3, BEST1, ABI3BP,
IFIT1B, CELA1, FPGT-TNNI3K, ZNF532, SETD4, OR13C8, BPY2B, BPY2, OR1J1, EPCIP, PPIG, DEPTOR, GALNT5, ZNF778, OR6C3, OR6C6, SMAD1, SPIC, TARP, VGLL1, VTA1, DEFB110, KRTAP10-8, AXDND1, FATE1,
CDC73, RTF1, IFNA7, GIMAP5, HMGCR, NUP155, ALG9, TTLL3, ARL8B, CD163, LMO3, ARMCX5-GPRASP2, ZNF317, SPINK1, PRL, OR5K3, FDCSP, OR2T6, OR4N4C, CDH19, HINFP, CABCOCO1, UGT1A4, PDHX, XCR1,
CAPN12, OR12D1, ZNF134, ANGPT1, SH3BP5, NHLH2, DHX34, PPARGC1A, WDR41, PHF24, RAB33B, FCRLB, WFDC3, DNTTIP1, CYLC1, MLYCD, SNX20, LRTM3, DEFB116, OR4K3, AP4S1, AKAP17A, OR2M5, LRRC9, RRAD,
LYZ, ZNF518A, FMC1-LUC7L2, OR2AJ1, RALGPS2, AP1AR, COPS3, CTSS, ERC2, DEF6, CYP3A7-CYP3A51P, GTPBP6, MCMDC2, PLS1, STK31, DEFB107B, CYP4X1, IL17F, SUN3, R3HCC1, FRMPD4, MRPL50, OR8S1, PI15, ATAD2,
NTAQ1, OR2G6, ABCB4, CT45A8, OR4D6, ZCCHC13, KCNJ15, SPATS2, PDCL2, PRAMEF19, PPP1R21, NLRP12, DMD, FGL2, WDR36, TMEM51, OR4B1, CNGB3, ABCD2, TNFAIP6, DNAJC12, CDKN1B, PIMREG, TUT1, OR5J2,
OR56B1, PODXL2, ITM2C, OR2A25, CBR3, CLCA4, SPATA9, AMY2B, TLR10, SPINK14, SCYGR6, CLDN20, PROKR1, PACRG, LRRC17, RNASE2, OR11H4, CD163L1, MGA, ITGA6, FGFBP2, UBA5, SLC36A1, TRPV6, PSD4,
MKRN2OS, CMTR1, OTOL1, CSF2RB, OR2T8, RNASE1, CABP7, PECAM1, CTNNB1, CEP15, ADGRE2, WFDC9, SLC31A1, SNX31, TEX14, IGBP1C, LMO7, IFNA16, GSTA4, RBMXL2, TCF12, SERPINA12, DAZL, DDX18, UTP6,
OR2A2, NR5A2, CCL15, TMEM144, UBXN4, OR1B1, NLRP8, OR6M1, TAS2R60, AQP4, ARMCX3, MTMR1, OR52A5, GASK1B, NGLY1, BTNL8, DNAJB8, GUCA1C, FHL5, OR5AK2, PSMG4, ICAM4, TLR3, SPINT4, KCNA2,
DYRK3, NUTM2D, NUTM2B, NUTM2A, MAP3K19, RIOX2, OR5AS1, TRIM59, SMAD4, RAB41, SPIN2A, ZNF211, PRDX5, SPRY3, ZSCAN4, OR9I1, ZNF658, HMGB4, CFTR, IL12RB2, ZNF738, OR2L5, OR10J4, ANTXR2, NPRL2,
VPS13D, FRG2C, IDS, AOC1, AKR1C2, OR9H1, PROX1, MS4A3, OR56A4, RFT1, NPIPB13, VDAC3, POLA1, BMP10, OR2L3, NYAP2, PDE1A, PIKFYVE, TMEM232, ZNF479, GUCA2A, ZNF358, KCNS3, ZNF140, GUCY1B1,
OR10H3, SENP2, FOXO4, GREM2, LRRC53, STAMBPL1, DDX1, PMPCB, LIPF, DNAJB7, SYNPO, CYB5R2, BOLA2B, KRTAP4-4, VIT, TMC2, TMED10, RHAG, CEP350, SLC15A5, KRTAP19-6, DHRS7, ABHD2, WDPCP, RAB40A,
PCDHA2, TAX1BP1, DHRS9, ADGRG7, EIF5B, ERP27, SERPINB7, PLEKHF2, DDC, MADD, ZNF217, ARHGAP18, SSU72L3, SSU72L5, CCDC196, IPO11, XRCC4, AKAP12, CBLN2, PTPRC, LECT2, FMNL2, NCR1, KCNJ16, GPR52,
SLC14A2, OR4D10, VWA5A, CLRN3, ZNF514, ZNF2, FGF12, ZDHHC22, NME9, SPANXA2, WFDC10B, GYPE, TAC4, TTC8, UBXN10, XAB2, GAP43, MACIR, DEFB128, NAT8, MARCHF7, GDA, TRIM39-RPP21, OR6C4, PLAC8,
SUSD1, HESX1, APPL1, CHEK1, AKNA, MAPK8, BUB1B-PAK6, OR4K13, OR5L2, GUCA1ANB-GUCA1A, DDHD2, FIGN, CHRM5, ZP2, IFTAP, MIPEP, OR8K1, OR5H1, RUNX1, SMCO1, IDH3B, ZNF548, OR8J3, SCD, OR4E1,
RAB2B, LYG2, SOAT2, OLFM3, FGB, OR5T3, PPP2CB, MUCL1, MYL2, MS4A2, GET1, CHMP4B, HDHD5, EXOSC8, KIF5A, DSG1, SLAMF7, NME7, SPON1, UBASH3A, OR9Q1, FMO3, OR6K2, ALDH7A1, ZNF155,
XIRP2, HLA-DQA2, CD200R1L, SWT1, ST3GAL4, FBXW10, DIO2, OR2B3, SLC37A3, DLAT, TNFSF13B, IFT81, IQCF1, PTTG2, CALHM4, ZNF431, FMNL1-AS1, EPG5, TRAFD1, MRGPRE, POTEA, OR2T5, DEFB127, GPR18, PDE6G,
TTC14, SEC14L4, IL7R, TMPRSS11A, ITPRID1, GLYATL3, RRAGB, GNAT3, HSFY1, RTP1, OLIG1, CCT8, KHNYN, SULT1C3, RINL, GBE1, PI4KB, MEI4, CLPB, DCAF8L2, SAP18, MSRA, CXCR6, OR1J4, ZSCAN5C,
REG4, MRPS30, ADGRL2, KLK14, ARL11, ADAMTS19, CFAP68, PCDHA11, UFL1, INTS5, EIF3F, SMARCA2, VWA5B1, SRP19, ANKRD34C, OR6Y1, DSG4, VMA21, PPL, NEU2, ST7L, OR6B1, ADGRL4, TRIM6-TRIM34, ACOX2,
ZFYVE19, RAMACL, P2RY10, ITIH3, DUSP22, KRTAP21-1, SLC22A1, CYB5R5, WWTR1, ASIC1, CCDC125, JPT1, NANOS1, HNF1A, PCDHA10, CSNK2A3, PCDHGA10, MYRFL, TREM2, DEFB105A, C2CD2L, H1-7, MS4A8, CD3E, PCDHGA5,
TMEM202, SETSIP, TRMT10C, CYSLTR2, PSMB2, ZNF268, TRPC6, OR51F1, CLCA1, SLC16A1, PRSS16, CCDC91, C4BPA, CALHM5, KLKB1, MKRN3, SCHIP1, MAS1L, HAO1, ARMC12, HDGFL1, EIF2B5, P2RY13, ZNF286A, ZNF112,
ST6GALNAC5, MINAR2, KRTAP20-2, POTEJ, OR5D13, CEMIP2, CTSK, RASSF4, HS3ST3B1, PSKH2, OR56B4, TMPRSS4, G6PC2, INPP1, ANKRD42-DT, NOL10, GPR34, IFNA10, FAM236A, OLR1, RIOK1, OR5AP2, TSNAX-DT, HTR1E, MRAP2,
DYNC1I2, CCL8, EYA4, MAGEA9, RHOF, CMC1, DIAPH2, RTL9, OR7A17, MAGIX, NMBR, TMEM128, TNMD, STRADB, METAP2, PRMT1, EVI5, BLID, SLC22A9, TMEM117, NR1H3, CCDC179, ARHGAP11A, PLAAT4, POLI,
PPIH, RAPGEFL1, FBXO38, IL33R, MAP2K4, CYTIP, PMP22, SORBS2, EEF1AKMT4-ECE2, PDE8B, PAPPA2, CPA2, PLEKHH1, KRTAP9-3, CFHR4, AZIN1, CRNKL1, CPA4, ADGRB2, PHF3, SYT9, OR52N1, RCAN2, DYNC2H1, CC2D2A,
OR7A10, MGAT5, GNRHR, SPRR2E, SPMIP5, CHMP5, SOX12, E2F6, KCNJ2, PCDHB1, BBS12, ZFHX3, UBR2, PRR20E, SPAAR, CPEB4, MACC1, SH2B3, B9D1, DGKB, DAG1, DNM2, H2AC11, PRPSAP2, SKIC3,
FMN2, CYP17A1, ZNF654, BMP15, DEK, SERPINB11, LIAS, RPL9, CD207, KASH5, RXFP2, GLYAT, SPAM1, VRTN, ABCD4, SRRM1, AIF1, ZNF404, MYL1, ZNF416, APOOL, CSNK2A2IP, THSD4, CLEC2A, ARTN,
CSTF2T, TCEAL2, ERH, TEKT5, NCS1, EEF1A1, H2BC4, IL36RN, DDI1, CRYGD, RBL1, MRPL40, MGAT4C, BAZ2B, KRT36, GLYATL2, EBLN1, FAM3C, UGT2B4, OR2B8, AQP6, MLLT10, CMTM3, TMPRSS6, MAGOHB,
OR5K2, MFSD11, RSRC1, ZNF460, SERF1A, SERF1B, SCN3A, SPRR2B, RAB19, DHRS7C, PACRGL, CCM2, FAM240B, HYAL4, RAB27B, TMEM139, SLC22A13, PCDHGA9, KRT33B, MICAL1, MBD3L2, SRPX2, ANK2, ARHGAP29, GEMIN4,
CNRIP1, YKT6, LHX8, OR6C70, MMAA, FOXB1, TMEM184C, BCAT1, SLC39A8, GALNT17, DKK4, OR2M4, BAAT, SSX4, AOX1, MRPL30, SFTPA2, LARP4, SMC3, GAGE12B, DNPEP, CROCC, TMPRSS15, NUBPL, NTNG2,
FPR3, EFCAB8, TMPRSS3, LEFTY2, CYP2C19, ATP11B, HDAC2, ANKRD20A1, MAGEB10, PLXNA4, AHR, VHL, OR52R1, WNT2B, ZNF681, TRIM42, FSIP1, ATAD3A, CTU1, SLC51A, ZDHHC19, NDUFAF1, OR13C4, FOLR2, KLF17,
ASCL3, BET1, C8A, INPP5D, ASB18, LCE3D, RNF133, IMPG1, LINC02268, TMEM169, CLEC6A, NPFFR1, OR6C68, TEX36, TNFSF8, DNASE2B, VNN1, BPIFB4, DEFB105B, SKA3, MRPL57, MAGEA8, CLASP1, NPIPA5, IGSF9,
HLA-DOB, PCNX4, DEFB118, OSTC, CDYL, CEP290, TG, TMEM52B, ZNRF1, ODAD2, URI1, BMS1, DMTF1, ZNF708, DLX4, PCDHB5, ARHGAP15, LRIT2, KRTAP12-1, NECAP1, FAM236C, ATF7IP2, OR8U1, OR10Z1, CD101,
FAM111A, PSMD3, KCNMA1, TUBA8, PHKG1, PKN2, GNB5, SERPINE3, LPA, SLC6A2, SLC4A4, TC2N, PRSS38, DKK2, RNF128, MAK16, MYADM, CCL22, DRD3, USP15, SLC25A5, PKD1L3, C1GALT1C1, DDX5, OR51A7,
TANGO6, ANKRD55, MPG, PLOD2, TPD52, HPGDS, AMBN, PLPPR2, VPS41, OR1S1, OR1J2, LAMP5, MS4A10, ZNF671, TAF9B, PLEKHG5, CLEC4M, RWDD1, PRSS51, MTHFD2L, OR2G3, SRSF11, LRRC40, PYDC2, GORASP1,
XAGE3, CPNE8, MICAL2, HOMEZ, KRTAP4-3, CTAGE15, ZACN, ZBTB40, PLGLB1, GATA4, PLET1, GOLGA8B, GDF3, SRFBP1, TMC1, HMGCS2, OR13C5, ASIC4, NSUN7, MYO1H, SCYGR5, NKTR, RSL24D1, DAB2, API5,
HHIP, ACMSD, ZNF446, ASB14, TRIM64C, NEDD4, ZNF224, UBE3C, TSPAN33, LUZP2, ARMCX5, OAS1, RPS4X, PTCHD4, OR10J5, NSMCE1, USP38, PBOV1
